Organism: Escherichia coli K-12
Source: Gene Ontology annotations
Aspect: biological process
Evidence codes: EXP inferred from experiment; IBA biological aspect of ancestor; IEA electronic annotation; IGI genetic interaction; IMP mutant phenotype; NAS non-traceable author statement

Genes annotated directly (7):
- mlaF: involved in, NAS PMID:19383799
- ydbH: involved in, IGI with tamB, yhdP PMID:34781743
- mlaE: involved in, NAS PMID:19383799; IBA
- mlaB: involved in, NAS PMID:19383799
- mlaD: involved in, NAS PMID:19383799; IEA
- mlaC: acts upstream of or within, IMP PMID:19383799
- yhdP: involved in, EXP PMID:33046656; IBA

Complexes and other annotated entities (1):
- MlaFEDB lipid transport complex: involved in, NAS PMID:19383799

Further genes annotated to more specific terms (3):
- lplT (lysophospholipid transporter)
- mlaA
- ompC (outer membrane porin C)

GO term: phospholipid transport
The directed movement of phospholipids into, out of or within a cell, or between cells, by means of some agent such as a transporter or pore. Phospholipids are any lipids containing phosphoric acid as a mono- or diester.
Identifier: GO:0015914
Parent terms: is a lipid transport; is a organophosphate ester transport
Child terms with annotated genes: phospholipid translocation (1); lysophospholipid transport (1); intermembrane phospholipid transfer (7)
